Organism: Mus musculus
Source: MSigDB 2026.2.Mm, Mammalian Phenotype Ontology

Members (8):
Aire, Ccr4, Clec4e, Cxcr2, Fibcd1, Il34, Lyst, S100a9

Set: MP_DECREASED_SUSCEPTIBILITY_TO_FUNGAL_INFECTION
reduced likelihood that an organism will develop ill effects from infection by a yeast or mold, or from components of, or toxins produced by, these organisms
Exact source: MP:0005398
